Organism: Aspergillus nidulans FGSC A4
Source: Gene Ontology annotations
Aspect: biological process
Evidence codes: IBA biological aspect of ancestor

Genes annotated directly (1):
- ANIA_03578 (CCCH zinc finger and SMR domain protein): involved in, IBA

Further genes annotated to more specific terms (1):
spt4

GO term: negative regulation of DNA-templated transcription, elongation
Any process that stops, prevents, or reduces the frequency, rate or extent of transcription elongation, the extension of an RNA molecule after transcription initiation and promoter clearance by the addition of ribonucleotides catalyzed by a DNA-dependent RNA polymerase.
Identifier: GO:0032785
Synonyms: negative regulation of DNA-dependent transcription, elongation; negative regulation of transcription elongation, DNA-dependent
Parent terms: is a regulation of DNA-templated transcription elongation; is a negative regulation of DNA-templated transcription
Regulates: negatively regulates DNA-templated transcription elongation
Child terms with annotated genes: negative regulation of transcription elongation by RNA polymerase I (1)
